negative regulation of defense response to oomycetes
Arabidopsis thaliana, Gene Ontology annotations

Any process that stops, prevents or reduces the frequency, rate or extent of defense response to oomycetes.

Identifier: GO:1902289
Synonyms: down regulation of defense response to oomycetes; down-regulation of defense response to oomycetes; downregulation of defense response to oomycetes
Parent terms: is a negative regulation of response to biotic stimulus; is a negative regulation of defense response; is a negative regulation of response to external stimulus; is a regulation of defense response to oomycetes
Regulates: negatively regulates defense response to oomycetes
Aspect: biological process
Evidence codes: IMP mutant phenotype

Genes annotated directly (4):
- AT1G26190 (Phosphoribulokinase / Uridine kinase family): involved in, IMP PMID:25185123
- IOS1 (Leucine-rich repeat protein kinase family protein): involved in, IMP PMID:21711359; IMP PMID:25274985
- TXR1 (Protein Transporter, Pam16): involved in, IMP PMID:24153405
- UMAMIT36 (nodulin MtN21 /EamA-like transporter family protein): acts upstream of or within, IMP PMID:26484750
